# chr8 24695552 24727765

Organism: Gallus gallus
Source: miEAA, miRBase Cluster precursor

microRNAs (2):
gga-mir-1675, gga-mir-6623
